Organism: Drosophila melanogaster
Source: Alliance of Genome Resources curated wild-type expression

Genes expressed here (7):
- Atpalpha (Na pump alpha subunit): (embryonic stage 16, immunohistochemistry) PMID:12930776
- cora (coracle): (embryonic stage 16, immunohistochemistry) PMID:12930776
- dlg1 (discs large 1): (embryonic stage 16, immunohistochemistry) PMID:12930776
- Fas3 (Fasciclin 3): (embryonic stage 16, immunohistochemistry) PMID:12930776
- Patj (patj): (embryonic stage 16, immunohistochemistry) PMID:12930776
- shg (shotgun): (embryonic stage 16, immunohistochemistry) PMID:12930776
- vvl (ventral veins lacking): (embryonic stage 11, immunohistochemistry) PMID:10079360

Structure: larval tracheocyte
Any tracheocyte of the larva.
Identifier: FBbt:00005039
Synonyms: embryonic/larval tracheocyte
Parent terms: is a tracheocyte; is a larval epithelial cell; part of larval tracheal system
